thiamine metabolic process
Danio rerio, Gene Ontology annotations

The chemical reactions and pathways involving thiamine (vitamin B1), a water soluble vitamin present in fresh vegetables and meats, especially liver.

Identifier: GO:0006772
Synonyms: thiamin metabolic process; thiamin metabolism; thiamine metabolism; vitamin B1 metabolic process; vitamin B1 metabolism
Parent terms: is a primary alcohol metabolic process; is a thiamine-containing compound metabolic process
Aspect: biological process
Evidence codes: IEA electronic annotation

Genes annotated directly (1):
- thtpa (thiamine triphosphatase): involved in, IEA
